Organism: Homo sapiens
Source: CellMarker 2.0
Tissue: Kidney
Condition: normal

Marker genes (7):
- SLC4A1 (solute carrier family 4 member 1 (Diego blood group)): experiment (PMID 31604275)
- UPK3A (uroplakin 3A): experiment (PMID 31604275)
- UMOD (uromodulin): experiment (PMID 31604275)
- KRT17 (keratin 17): experiment (PMID 31604275)
- AQP2 (aquaporin 2): experiment (PMID 31604275)
- SLC12A1 (solute carrier family 12 member 1): experiment (PMID 31604275)
- SLC24A1 (solute carrier family 24 member 1): experiment (PMID 31604275)

Cell type: Non PT tubular cell, Kidney
Papers: Spatiotemporal immune zonation of the human kidney. Science (New York, N.Y.) 2019 (PMID 31604275)
